# PMC9900993-12967 2023 3934 MOESM7 ESM.xlsx-FC Ratio Of 15 RBPs-Supplementary Table S6 3 The 15 RBPs That Significantly Improved Protein Translation Underlying DN Were Detected By Proteomics Data

Organism: Homo sapiens
Source: Enrichr library Rummagene signatures
Set type: gene sets mined from supplementary tables of open-access papers
Resource: https://rummagene.com/

Labelled down (17):
EWSR1, FBL, FUBP3, FXR1, HNRNPA1, HNRNPA1L2, HNRNPA1L3, HNRNPD, HNRNPF, HNRNPU, IGF2BP2, NOP56, RTCB, TAF15, TIA1, TIAL1, TRA2A

Study: PMC9900993
